Set: INFLIXIMAB
Species: Homo sapiens
Database: Harmonizome dataset DGIdb Drug Targets 2026
Link: https://dgidb.org/results?searchType=drug&searchTerms=INFLIXIMAB
Set type: drug
Association: protein-drug associations by data aggregation and curation
Measurement: association by data aggregation

Genes (35):
SLC9A8 CARD8 IL23R CCL3 TNFRSF1B ZNF816 EYA4 CERS6 HLA-E KLRD1 SLCO1C1 ATP5F1E IVL NCR3 NFATC2 HLA-DPB1 ADAM17 NFKBIA FCGR2B TLR2 CCL17 IL12B HLA-C HLA-DQB1 TLR4
NLRP3 ALPL IL1B BGLAP TLR9 HLA-DRB1 HLA-B TNF IL6 VDR
